Gene list: leukemialymphoma
Species: Homo sapiens
Database: Harmonizome dataset GeneRIF Biological Term Annotations
Set type: biological term
Association: gene-biological term associations from literature-supported statements describing functions of genes
Measurement: association by literature curation

Genes (57):
ALB B2M BCL2 BCL2L1 BCL2L2 BMI1 CADM1 CCL27 CCR10 CCR4 CD14 CD3G CDKN1A CTAG1B DNTT FGFR1 FOSL2 FOXP3 FTH1 HDAC8 HES1 HGF IKZF1 IL15 IL2RG
JAK3 LDHA LXN MAGEA3 MAGEA4 MET MIR145 MIR196B MVP NAV3 NEWENTRY NFKB1 NOTCH1 NR3C1 PARP1 PAX5 PDGFRB PHB1 PTHLH RTN4 SIRT1 SMAD7 SMC2 SMC4 SOX4
TARDBP TCL1A TGFB1 TP53 WNT5A ZEB1 ZMYM2
